HBZ (hemoglobin subunit zeta)
Homo sapiens, ChIP-Atlas target genes

Method: ChIP-seq peaks within 1 kb of the transcription start site, averaged over public experiments; at most 1,000 genes are listed

Genes ranked by mean peak score (83):
- MTRNR2L2 (MT-RNR2 like 2 (pseudogene))
- MTRNR2L8 (MT-RNR2 like 8 (pseudogene))
- KCNN3 (potassium calcium-activated channel subfamily N member 3)
- TNFSF14 (TNF superfamily member 14)
- METTL21A (methyltransferase 21A, HSPA lysine)
- ATP2C1 (ATPase secretory pathway Ca2+ transporting 1)
- MCCC2 (methylcrotonyl-CoA carboxylase subunit 2)
- TMEM229B (transmembrane protein 229B)
- RPS12 (ribosomal protein S12)
- AIM2 (absent in melanoma 2)
- MAP1S (microtubule associated protein 1S)
- KRTAP21-3 (keratin associated protein 21-3)
- SPOCK3 (SPARC (osteonectin), cwcv and kazal like domains proteoglycan 3)
- RFFL (ring finger and FYVE like domain containing E3 ubiquitin protein ligase)
- ARSG (arylsulfatase G)
- CCL5 (C-C motif chemokine ligand 5)
- RIN1 (Ras and Rab interactor 1)
- PTPN2 (protein tyrosine phosphatase non-receptor type 2)
- PMAIP1 (phorbol-12-myristate-13-acetate-induced protein 1)
- P4HB (prolyl 4-hydroxylase subunit beta)
- CCL3 (C-C motif chemokine ligand 3)
- AQP3 (aquaporin 3 (Gill blood group))
- FNIP1 (folliculin interacting protein 1)
- CD83 (CD83 molecule)
- IQCF1 (IQ motif containing F1)
- SMC2 (structural maintenance of chromosomes 2)
- SLC1A5 (solute carrier family 1 member 5)
- HMGB1 (high mobility group box 1)
- ATP23 (ATP23 metallopeptidase and ATP synthase assembly factor homolog)
- MAP1LC3B2 (microtubule associated protein 1 light chain 3 beta 2)
- THOC1 (THO complex subunit 1)
- PFN1 (profilin 1)
- ENO3 (enolase 3)
- CD59 (CD59 molecule (CD59 blood group))
- S1PR1 (sphingosine-1-phosphate receptor 1)
- RCOR3 (REST corepressor 3)
- GSG1 (germ cell associated 1)
- CD70 (CD70 molecule)
- BCL3 (BCL3 transcription coactivator)
- P4HA1 (prolyl 4-hydroxylase subunit alpha 1)
- LSM14A (LSM14A mRNA processing body assembly factor)
- CCR7 (C-C motif chemokine receptor 7)
- HIVEP1 (HIVEP zinc finger 1)
- WRAP53 (WD repeat containing antisense to TP53)
- TP53 (tumor protein p53)
- AHCYL2 (adenosylhomocysteinase like 2)
- NIBAN2 (niban apoptosis regulator 2)
- AZIN1 (antizyme inhibitor 1)
- MAP2K3 (mitogen-activated protein kinase kinase 3)
- NEIL3 (nei like DNA glycosylase 3)
- NCEH1 (neutral cholesterol ester hydrolase 1)
- PABPC1 (poly(A) binding protein cytoplasmic 1)
- MTMR14 (myotubularin related protein 14)
- FAM107B (family with sequence similarity 107 member B)
- GSTP1 (glutathione S-transferase pi 1)
- FBXO48 (F-box protein 48)
- APLF (aprataxin and PNKP like factor)
- KIF14 (kinesin family member 14)
- DNTTIP2 (deoxynucleotidyltransferase terminal interacting protein 2)
- RBMXL1 (RBMX like 1)
- KYAT3 (kynurenine aminotransferase 3)
- NINJ2 (ninjurin 2)
- STAT6 (signal transducer and activator of transcription 6)
- DDHD1 (DDHD domain containing 1)
- TCF4 (transcription factor 4)
- BCAT1 (branched chain amino acid transaminase 1)
- ACTA2 (actin alpha 2, smooth muscle)
- HMGB2 (high mobility group box 2)
- MDM2 (MDM2 proto-oncogene)
- FAM234A (family with sequence similarity 234 member A)
- CCDC107 (coiled-coil domain containing 107)
- PMFBP1 (polyamine modulated factor 1 binding protein 1)
- TSKU (tsukushi, small leucine rich proteoglycan)
- UNKL (unk like zinc finger)
- FOXP3 (forkhead box P3)
- TIGIT (T cell immunoreceptor with Ig and ITIM domains)
- DKK1 (dickkopf Wnt signaling pathway inhibitor 1)
- CCND1 (cyclin D1)
- DICER1 (dicer 1, ribonuclease III)
- CD226 (CD226 molecule)
- BTLA (B and T lymphocyte associated)
- TDP1 (tyrosyl-DNA phosphodiesterase 1)
- BCL2L11 (BCL2 like 11)
